microRNA set: PLAC8
Species: Homo sapiens
Database: miEAA, miRTarBase mature

microRNAs (30):
hsa-miR-759 hsa-miR-5189-5p hsa-miR-6513-3p hsa-miR-939-3p hsa-miR-26a-5p hsa-miR-4481 hsa-miR-542-3p hsa-miR-1285-3p hsa-miR-498-5p hsa-miR-26b-5p hsa-miR-185-5p hsa-miR-598-5p hsa-miR-6860 hsa-miR-6748-5p hsa-miR-1261 hsa-miR-661 hsa-miR-4465 hsa-miR-3920 hsa-miR-612 hsa-miR-1285-5p hsa-miR-1297 hsa-miR-3187-5p hsa-miR-4455 hsa-miR-4797-5p hsa-miR-29a-5p
hsa-miR-6772-5p hsa-miR-609 hsa-miR-196a-3p hsa-miR-4745-5p hsa-miR-509-3p
